Equus caballus: curated Gene Ontology annotations (part 3 of 6)
Source: UniProt-GOA
Evidence codes: EXP inferred from experiment; IDA direct assay; IMP mutant phenotype; IPI physical interaction; ISS sequence or structural similarity; NAS non-traceable author statement; TAS traceable author statement

neuron projection terminus (cellular component, GO:0044306)
- MME: located in, ISS

neuronal cell body (cellular component, GO:0043025)
- ANG: located in, ISS
- HPN: located in, ISS
- CRIPT: located in, ISS
- APOD: located in, ISS

neuronal dense core vesicle (cellular component, GO:0098992)
- CHGA: located in, ISS

non-motile cilium (cellular component, GO:0097730)
- AHI1: located in, ISS

nuclear envelope (cellular component, GO:0005635)
- PLA2G4A: located in, ISS
- DNASE1: located in, ISS
- TYRO3: located in, ISS
- ALOX5AP: located in, ISS

nuclear inner membrane (cellular component, GO:0005637)
- PTGS2: located in, ISS

nuclear membrane (cellular component, GO:0031965)
- PTGDS: located in, ISS
- HPN: colocalizes with, ISS
- ALOX5AP: located in, ISS

nuclear outer membrane (cellular component, GO:0005640)
- PTGS2: located in, ISS

nuclear speck (cellular component, GO:0016607)
- SRY: located in, ISS

nucleolus (cellular component, GO:0005730)
- MDM2: located in, ISS
- RPL22 (Large ribosomal subunit protein eL22): located in, IDA PMID:11145900
- STAT1: located in, ISS
- MED1: located in, ISS
- EEF1A1: located in, ISS

nucleoplasm (cellular component, GO:0005654)
- MDM2: located in, ISS

nucleus (cellular component, GO:0005634)
- SKI: located in, ISS
- ANG: located in, ISS
- TGFB1: located in, ISS
- HSPA8: located in, ISS
- CAPN3: located in, ISS
- PPARGC1A: located in, ISS
- CCNT1: is active in, ISS; located in, ISS
- CXADR: located in, ISS
- ANXA1: located in, ISS
- HSP90AA1: located in, ISS
- P02801: located in, ISS
- HMGB1: located in, ISS
- HSP90AB1: located in, ISS
- TFE3: located in, ISS
- TLR9: located in, EXP PMID:19548205
- CFTR: located in, ISS
- TFAP2B: located in, ISS
- E0A923: located in, ISS
- ANGEL1: located in, ISS
- QKI: located in, ISS
- RUNX2: located in, ISS
- NRF1: located in, ISS
- MAGI2: located in, ISS
- FKBP6: located in, ISS
- PTHLH: located in, ISS
- TP53: located in, ISS
- PDC (Phosducin): located in, ISS
- NKX3-1: located in, ISS
- INPP5K: located in, ISS
- MDM2: located in, ISS
- TYRO3: located in, ISS
- DUSP29: located in, ISS
- HMGB2: located in, ISS
- SRY: located in, ISS
- CLU: located in, ISS
- PTGIS: located in, ISS
- P15342: located in, ISS
- ACTR6 (Actin-related protein 6): located in, ISS
- PROX1 (Prospero domain-containing protein): located in, ISS
- STAT1: located in, ISS
- PDE2A: located in, ISS
- MED1: located in, ISS
- MT3: located in, ISS
- CRYAA: located in, ISS
- EEF1A1: located in, ISS
- P02800: located in, ISS
- CTNNB1: located in, ISS
- DMRT3: located in, IMP PMID:22932389
- ESR1: located in, ISS
- ACTB: located in, ISS
- BMAL1: located in, ISS
- AIF1: located in, ISS
- IL1A: located in, ISS
- SOD1: located in, ISS
- Scx: located in, ISS

oligosaccharyltransferase complex (cellular component, GO:0008250)
- DDOST (Dolichyl-diphosphooligosaccharide--protein glycosyltransferase 48 kDa subunit): part of, ISS
- DAD1 (Dolichyl-diphosphooligosaccharide--protein glycosyltransferase subunit DAD1): part of, ISS
- STT3A: part of, ISS

other organism cell membrane (cellular component, GO:0044218)
- C9: is active in, ISS

outer dense plaque of desmosome (cellular component, GO:0090636)
- ACTN1: located in, ISS
- VCL: located in, ISS

perikaryon (cellular component, GO:0043204)
- NPPA: located in, ISS

perinuclear endoplasmic reticulum lumen (cellular component, GO:0099020)
- CLU: located in, ISS

perinuclear region of cytoplasm (cellular component, GO:0048471)
- PKP4: located in, ISS
- EIF4E: located in, ISS
- ANGEL1: located in, ISS
- CAV2: located in, ISS PMID:18081315
- MAGI2: located in, ISS
- CD34: located in, ISS
- HYAL3: located in, ISS
- INPP5K: located in, ISS
- AANAT: located in, ISS
- RPL22: located in, IDA PMID:11145900
- CLU: located in, ISS
- F6QQS4: located in, ISS
- PDE2A: located in, ISS
- APOD: located in, ISS
- MT3: located in, ISS
- CTNNB1: located in, ISS
- PTPRM: located in, ISS

phagocytic cup (cellular component, GO:0001891)
- AIF1: located in, ISS

phagocytic vesicle (cellular component, GO:0045335)
- TLR9: located in, ISS

photoreceptor inner segment (cellular component, GO:0001917)
- PDC: located in, ISS

pi-body (cellular component, GO:0071546)
- ASZ1: located in, ISS

plasma membrane (cellular component, GO:0005886)
- F2R: located in, ISS
- HSPA8: located in, ISS
- CAPN3: located in, ISS
- MC1R (Melanocyte-stimulating hormone receptor): located in, ISS
- TLR4: located in, ISS
- AQP2: located in, ISS
- CD2 (T-cell surface antigen CD2): located in, EXP PMID:7906650
- PKP4: located in, ISS
- SELE (E-selectin): located in, EXP PMID:11529941
- CXADR: located in, ISS
- TFRC: located in, ISS
- ANXA1: located in, ISS
- HSP90AA1: located in, ISS
- ACP3: located in, ISS (part of growth cone; part of spinal cord; part of sensory neuron of dorsal root ganglion; part of pain receptor cell)
- SLC2A5: located in, ISS
- KITLG: located in, ISS
- HMGB1: located in, ISS
- HSP90AB1: located in, ISS
- IGF1R: located in, ISS
- GSDME: located in, ISS
- TLR9: located in, IDA PMID:19548205
- PLA2R1: located in, ISS
- PLCG2: located in, ISS
- CFTR: located in, ISS
- HPN: located in, ISS
- ATP1A1: located in, ISS; is active in, ISS
- SLC9A9: located in, ISS
- MTMR1: located in, ISS
- PRKCA (Protein kinase C): located in, ISS
- EDNRB: located in, ISS
- CAV1: located in, ISS
- PTPRO: located in, ISS
- HTR1B: located in, ISS
- MAGI2: located in, ISS
- ACTG1: located in, ISS
- CD34: located in, ISS
- HYAL3: located in, ISS
- INPP5K: located in, ISS
- COMT: located in, ISS
- MME: located in, ISS
- C9: located in, ISS
- F6QQS4: located in, ISS
- PAK1: located in, ISS
- ADORA2A (Adenosine receptor A2a): located in, ISS
- SLC26A2: located in, ISS
- PDE2A: located in, ISS
- DPEP1: located in, ISS
- FSHR: located in, ISS
- MPZ (Myelin protein P0): located in, ISS
- CD44: located in, ISS
- SLC4A1: located in, ISS
- KCNK2: located in, ISS
- EEF1A1: located in, ISS
- ADRA2B: located in, ISS
- CASP1: located in, ISS
- CTNNB1: located in, ISS
- VCL: located in, ISS
- AQP11: located in, IDA PMID:27107718
- SLC22A6: located in, ISS
- HTR1A: located in, ISS
- ACTB: located in, ISS
- RGS1: located in, ISS
- SCN4A: located in, ISS

plasma membrane raft (cellular component, GO:0044853)
- CAV2: located in, ISS PMID:15569306

platelet dense tubular network (cellular component, GO:0031094)
- F2R: located in, ISS

postsynaptic density (cellular component, GO:0014069)
- MAGI2: located in, ISS
- CRIPT: located in, ISS

postsynaptic membrane (cellular component, GO:0045211)
- F2R: located in, ISS

presynaptic membrane (cellular component, GO:0042734)
- PDE2A: located in, ISS

protein-DNA complex (cellular component, GO:0032993)
- CTNNB1: part of, ISS

protein-containing complex (cellular component, GO:0032991)
- CAPN3: part of, ISS
- PPM1F: part of, ISS
- PPIB: part of, ISS
- ACTB: part of, ISS
- ALB: part of, ISS

proton-transporting ATP synthase complex (cellular component, GO:0045259)
- MT-ATP8 (ATP synthase F(0) complex subunit 8): part of, ISS
- MT-ATP6: part of, ISS

recycling endosome (cellular component, GO:0055037)
- F6QQS4: located in, ISS

recycling endosome membrane (cellular component, GO:0055038)
- CFTR: located in, ISS
- SLC9A9: located in, ISS

respiratory chain complex I (cellular component, GO:0045271)
- MT-ND4L: part of, ISS

respiratory chain complex IV (cellular component, GO:0045277)
- MT-CO1: part of, ISS
- MT-CO2: part of, ISS
- MT-CO3: part of, ISS

ribonucleoprotein complex (cellular component, GO:1990904)
- HSPA8: part of, ISS

rough endoplasmic reticulum (cellular component, GO:0005791)
- PTGDS: located in, ISS

ruffle (cellular component, GO:0001726)
- INPP5K: located in, ISS
- PAK1: located in, ISS

ruffle membrane (cellular component, GO:0032587)
- INPP5K: located in, ISS
- AIF1: colocalizes with, ISS

sarcolemma (cellular component, GO:0042383)
- ACTN1: located in, ISS
- SLC2A5: located in, ISS

sarcomere (cellular component, GO:0030017)
- MYH7: located in, ISS

sarcoplasm (cellular component, GO:0016528)
- MB: located in, ISS

secretory granule (cellular component, GO:0030141)
- VEGFA: located in, ISS
- CHGA: located in, ISS

secretory granule lumen (cellular component, GO:0034774)
- DBH: located in, ISS

secretory granule membrane (cellular component, GO:0030667)
- DBH: located in, ISS

signaling receptor complex (cellular component, GO:0043235)
- FSHR: part of, ISS

slit diaphragm (cellular component, GO:0036057)
- MAGI2: located in, ISS

smooth muscle dense body (cellular component, GO:0030486)
- ACTN1: located in, ISS

specific granule (cellular component, GO:0042581)
- CRISP3: located in, ISS
- LTF (Lactotransferrin): located in, ISS (part of neutrophil)

sperm flagellum (cellular component, GO:0036126)
- TEKT3: located in, ISS

spherical high-density lipoprotein particle (cellular component, GO:0034366)
- CLU: part of, ISS

spindle midzone (cellular component, GO:0051233)
- PKP4: located in, ISS

spindle pole (cellular component, GO:0000922)
- PKP4: located in, ISS

stress fiber (cellular component, GO:0001725)
- ACTN1: located in, ISS
- GAS2L1: colocalizes with, ISS
- NEBL: located in, ISS

synapse (cellular component, GO:0045202)
- MAGI2: located in, ISS
- MME: located in, ISS
- ALDH1A1: located in, ISS

synaptic vesicle (cellular component, GO:0008021)
- MME: located in, ISS
- MT3: located in, ISS

synaptonemal complex (cellular component, GO:0000795)
- FKBP6: located in, ISS

terminal web (cellular component, GO:1990357)
- ACTN1: located in, ISS
- VCL: located in, ISS

trans-Golgi network (cellular component, GO:0005802)
- ARL1: located in, ISS
- INPP5K: located in, ISS

transcription regulator complex (cellular component, GO:0005667)
- CTNNB1: part of, ISS
- BMAL1: part of, ISS
- Scx: part of, ISS

vesicle (cellular component, GO:0031982)
- IBSP: located in, ISS

vesicle membrane (cellular component, GO:0012506)
- ACP3: located in, ISS (part of growth cone; part of spinal cord; part of sensory neuron of dorsal root ganglion; part of pain receptor cell)

voltage-gated sodium channel complex (cellular component, GO:0001518)
- SCN4A: part of, ISS

zonula adherens (cellular component, GO:0005915)
- ACTN1: located in, ISS
- VCL: located in, ISS

zymogen granule (cellular component, GO:0042588)
- DNASE1: located in, ISS

'de novo' GDP-L-fucose biosynthetic process (biological process, GO:0042351)
- GMDS: involved in, ISS

2-oxoglutarate metabolic process (biological process, GO:0006103)
- GOT2: involved in, ISS

ATP biosynthetic process (biological process, GO:0006754)
- TGFB1: involved in, ISS
- E0A923: involved in, ISS

AV node cell to bundle of His cell communication (biological process, GO:0086067)
- CXADR: involved in, ISS

BMP signaling pathway (biological process, GO:0030509)
- BMP2: involved in, ISS
- Scx: involved in, ISS

C21-steroid hormone biosynthetic process (biological process, GO:0006700)
- CYP11A1: involved in, ISS

CDP-diacylglycerol biosynthetic process (biological process, GO:0016024)
- CDS1: involved in, ISS

DNA catabolic process (biological process, GO:0006308)
- DNASE1: involved in, ISS PMID:29191910

DNA damage response (biological process, GO:0006974)
- MYC: involved in, ISS
- TP53: involved in, ISS
- NKX3-1: involved in, ISS

DNA geometric change (biological process, GO:0032392)
- HMGB1: involved in, ISS
- HMGB2: involved in, ISS
- K9K2L5: involved in, ISS

DNA topological change (biological process, GO:0006265)
- HMGB2: involved in, ISS

DNA-templated transcription (biological process, GO:0006351)
- Scx: involved in, ISS

ERK1 and ERK2 cascade (biological process, GO:0070371)
- F7BJD8: involved in, ISS

G protein-coupled acetylcholine receptor signaling pathway (biological process, GO:0007213)
- CHRM1 (Muscarinic acetylcholine receptor): involved in, ISS (occurs in pinealocyte)

G protein-coupled receptor signaling pathway (biological process, GO:0007186)
- F2R: involved in, ISS
- CCL5 (C-C motif chemokine 5): involved in, ISS
- FSHB: involved in, ISS
- INPP5K: involved in, ISS
- FSHR: involved in, ISS
- CGA: involved in, ISS
- RGS1: involved in, ISS

G protein-coupled receptor signaling pathway, coupled to cyclic nucleotide second messenger (biological process, GO:0007187)
- ANXA1: involved in, ISS

GABA shunt (biological process, GO:0006540)
- ALDH1A1: involved in, ISS

GDP-mannose metabolic process (biological process, GO:0019673)
- GMDS: involved in, ISS

Golgi organization (biological process, GO:0007030)
- ARL1: involved in, ISS

L-cysteine transmembrane transport (biological process, GO:1903712)
- MFSD12: involved in, ISS

MAPK cascade (biological process, GO:0000165)
- MYC: involved in, ISS

N-terminal protein amino acid acetylation (biological process, GO:0006474)
- AANAT: involved in, ISS

Notch signaling pathway (biological process, GO:0007219)
- GMDS: involved in, ISS

Rac protein signal transduction (biological process, GO:0016601)
- AIF1: involved in, ISS

SMAD protein signal transduction (biological process, GO:0060395)
- MAGI2: involved in, ISS

Sertoli cell differentiation (biological process, GO:0060008)
- Scx: involved in, ISS

T cell chemotaxis (biological process, GO:0010818)
- B1AB88: involved in, ISS

T cell costimulation (biological process, GO:0031295)
- CAV1: involved in, ISS

T cell differentiation (biological process, GO:0030217)
- LEP: involved in, ISS

T cell differentiation in thymus (biological process, GO:0033077)
- RIPK3: involved in, ISS

T cell homeostasis (biological process, GO:0043029)
- RIPK3: involved in, ISS

T cell mediated cytotoxicity (biological process, GO:0001913)
- F7BJD8: involved in, ISS

T-helper 17 cell lineage commitment (biological process, GO:0072540)
- IL6: involved in, ISS

absorption of visible light (biological process, GO:0016038)
- OPN1LW (Long-wave-sensitive opsin 1): involved in, ISS

actin crosslink formation (biological process, GO:0051764)
- DPYSL3: involved in, ISS

actin cytoskeleton organization (biological process, GO:0030036)
- CXADR: involved in, ISS
- ANXA1: involved in, ISS
- PAK1: involved in, ISS

actin filament bundle assembly (biological process, GO:0051017)
- DPYSL3: involved in, ISS
- AIF1: involved in, ISS

actin filament polymerization (biological process, GO:0030041)
- AIF1: involved in, ISS

activation of innate immune response (biological process, GO:0002218)
- HSP90AA1: involved in, ISS
- TLR9: involved in, IDA PMID:25686612

activation of plasma proteins involved in acute inflammatory response (biological process, GO:0002541)
- F3: involved in, ISS

activation of protein kinase B activity (biological process, GO:0032148)
- MT3: involved in, ISS

activation of protein kinase C activity (biological process, GO:1990051)
- LEP: involved in, ISS

activin receptor signaling pathway (biological process, GO:0032924)
- INHBA: involved in, ISS

adenosine metabolic process (biological process, GO:0046085)
- ACP3: involved in, ISS

adenylate cyclase-inhibiting serotonin receptor signaling pathway (biological process, GO:0007198)
- HTR1B: involved in, ISS
- HTR1A: involved in, ISS

adenylate cyclase-modulating G protein-coupled receptor signaling pathway (biological process, GO:0007188)
- PTGER4: involved in, ISS

adherens junction assembly (biological process, GO:0034333)
- CTNNB1: involved in, ISS

adult locomotory behavior (biological process, GO:0008344)
- DMRT3: involved in, IMP PMID:22932389; involved in, IMP PMID:25073639

aldehyde catabolic process (biological process, GO:0046185)
- ALDH2: involved in, ISS

alpha-ketoglutarate transport (biological process, GO:0015742)
- SLC22A6: involved in, ISS

amyloid fibril formation (biological process, GO:1990000)
- RIPK3: involved in, ISS (happens during necroptotic process)

amyloid-beta metabolic process (biological process, GO:0050435)
- MME: involved in, ISS

androgen biosynthetic process (biological process, GO:0006702)
- MED1: involved in, ISS

androgen receptor signaling pathway (biological process, GO:0030521)
- NKX3-1: involved in, ISS

angiogenesis (biological process, GO:0001525)
- VEGFA: involved in, ISS
- MED1: involved in, ISS

antibacterial humoral response (biological process, GO:0019731)
- LTF: involved in, ISS

antibiotic metabolic process (biological process, GO:0016999)
- DPEP1: involved in, ISS

antifungal humoral response (biological process, GO:0019732)
- LTF: involved in, ISS in interaction with taxon 5476

aorta morphogenesis (biological process, GO:0035909)
- TFAP2B: involved in, ISS

apoptotic cell clearance (biological process, GO:0043277)
- TYRO3: involved in, ISS

apoptotic process (biological process, GO:0006915)
- MDM2: involved in, ISS

apoptotic signaling pathway (biological process, GO:0097190)
- CYCS: involved in, IDA PMID:12107093

arachidonate metabolic process (biological process, GO:0019369)
- PLA2G4A: involved in, ISS

aspartate metabolic process (biological process, GO:0006531)
- GOT2: involved in, ISS

astrocyte cell migration (biological process, GO:0043615)
- B1AB88: involved in, ISS

axon guidance (biological process, GO:0007411)
- PTPRO: involved in, ISS

basement membrane assembly (biological process, GO:0070831)
- RAMP2: involved in, ISS

basement membrane disassembly (biological process, GO:0034769)
- HPN: involved in, ISS

behavioral fear response (biological process, GO:0001662)
- HTR1A: involved in, ISS

bicarbonate transport (biological process, GO:0015701)
- CFTR: involved in, ISS

bone development (biological process, GO:0060348)
- SULF1: involved in, ISS

bone growth (biological process, GO:0098868)
- LEP: involved in, ISS

bone mineralization (biological process, GO:0030282)
- CLEC3B: involved in, ISS

bone morphogenesis (biological process, GO:0060349)
- MMP13: involved in, ISS
- LTF: involved in, ISS

bradykinin catabolic process (biological process, GO:0010815)
- F7BJD8: involved in, ISS

brain development (biological process, GO:0007420)
- BGLAP: involved in, ISS

branching involved in prostate gland morphogenesis (biological process, GO:0060442)
- NKX3-1: involved in, ISS

branching morphogenesis of an epithelial tube (biological process, GO:0048754)
- NKX3-1: involved in, ISS
- PAK1: involved in, ISS

cGMP biosynthetic process (biological process, GO:0006182)
- NPPA: acts upstream of, ISS

cGMP catabolic process (biological process, GO:0046069)
- PDE2A: involved in, ISS

calcium ion transport (biological process, GO:0006816)
- B1AB88: involved in, ISS

calcium-dependent cell-cell adhesion (biological process, GO:0016339)
- CDH17: involved in, ISS

calcium-mediated signaling (biological process, GO:0019722)
- B1AB88: involved in, ISS
- EDNRB: involved in, ISS

canonical Wnt signaling pathway (biological process, GO:0060070)
- CTNNB1: involved in, ISS

cardiac epithelial to mesenchymal transition (biological process, GO:0060317)
- BMP2: involved in, ISS
- TGFB2: involved in, ISS

cardiac muscle cell development (biological process, GO:0055013)
- CXADR: involved in, ISS

cardiac muscle cell proliferation (biological process, GO:0060038)
- TGFB2: involved in, ISS

cardiac muscle thin filament assembly (biological process, GO:0071691)
- NEBL: involved in, ISS

cardioblast differentiation (biological process, GO:0010002)
- TGFB2: involved in, ISS

cardiocyte differentiation (biological process, GO:0035051)
- BMP2: involved in, ISS

cartilage condensation (biological process, GO:0001502)
- SULF1: involved in, ISS

cartilage development (biological process, GO:0051216)
- HYAL3: involved in, ISS
- SULF1: involved in, ISS

catecholamine catabolic process (biological process, GO:0042424)
- COMT: involved in, ISS

caveola assembly (biological process, GO:0070836)
- CAV2: involved in, ISS PMID:12633858

caveolin-mediated endocytosis (biological process, GO:0072584)
- F6QQS4: involved in, ISS

cell activation (biological process, GO:0001775)
- B1AB88: involved in, ISS

cell adhesion (biological process, GO:0007155)
- SULF1: involved in, ISS
- CTNNB1: involved in, ISS
- IBSP: involved in, ISS

cell aggregation (biological process, GO:0098743)
- MPZ: involved in, ISS

cell differentiation (biological process, GO:0030154)
- Scx: involved in, ISS

cell killing (biological process, GO:0001906)
- C9: involved in, ISS

cell migration (biological process, GO:0016477)
- TGFB2: involved in, ISS
- ENPEP: involved in, ISS

cell migration involved in sprouting angiogenesis (biological process, GO:0002042)
- VEGFA: involved in, ISS

cell morphogenesis (biological process, GO:0000902)
- PTPRO: involved in, ISS
- TGFB2: involved in, ISS
- MED1: involved in, ISS

cell population proliferation (biological process, GO:0008283)
- ENPEP: involved in, ISS

cell surface receptor protein tyrosine kinase signaling pathway (biological process, GO:0007169)
- AHI1: involved in, ISS

cell surface receptor signaling pathway via JAK-STAT (biological process, GO:0007259)
- STAT1: involved in, ISS

cell-cell adhesion (biological process, GO:0098609)
- CD34: involved in, ISS
- MPZ: involved in, ISS
- CRISP3: involved in, NAS PMID:12459257

cell-cell adhesion mediated by cadherin (biological process, GO:0044331)
- CTNNB1: involved in, ISS

cell-cell junction assembly (biological process, GO:0007043)
- PKP4: involved in, ISS

cell-cell junction organization (biological process, GO:0045216)
- TGFB1: involved in, ISS
- CXADR: involved in, ISS
- E0A923: involved in, ISS
- TGFB3: involved in, ISS
- TGFB2: involved in, ISS

cell-cell signaling (biological process, GO:0007267)
- B1AB88: involved in, ISS

cell-substrate junction assembly (biological process, GO:0007044)
- Q52MQ6: involved in, ISS

cellular detoxification (biological process, GO:1990748)
- MT3: involved in, ISS

cellular detoxification of aldehyde (biological process, GO:0110095)
- ALDH1A1: involved in, ISS

cellular response to UV-A (biological process, GO:0071492)
- MMP1: involved in, ISS
- TIMP1: involved in, ISS
- MME: involved in, ISS
- MMP3: involved in, ISS

cellular response to UV-B (biological process, GO:0071493)
- HYAL3: involved in, ISS
- MME: involved in, ISS

cellular response to alkaloid (biological process, GO:0071312)
- HTR1B: involved in, ISS

cellular response to cAMP (biological process, GO:0071320)
- CFTR: involved in, ISS
- INPP5K: involved in, ISS
- AANAT: involved in, ISS

cellular response to cGMP (biological process, GO:0071321)
- PDE2A: involved in, ISS

cellular response to calcium ion starvation (biological process, GO:0072732)
- ALB: involved in, ISS

cellular response to cholesterol (biological process, GO:0071397)
- F6QQS4: involved in, ISS

cellular response to cytokine stimulus (biological process, GO:0071345)
- DPYSL3: involved in, ISS
- MME: involved in, ISS

cellular response to diacyl bacterial lipopeptide (biological process, GO:0071726)
- TLR2: involved in, ISS

cellular response to epidermal growth factor stimulus (biological process, GO:0071364)
- INPP5K: involved in, ISS
- MED1: involved in, ISS
- EEF1A1: involved in, ISS

cellular response to estradiol stimulus (biological process, GO:0071392)
- ESR1: involved in, ISS

cellular response to fibroblast growth factor stimulus (biological process, GO:0044344)
- HYAL3: involved in, ISS

cellular response to fluid shear stress (biological process, GO:0071498)
- MTSS1 (MTSS I-BAR domain containing 1): involved in, ISS

cellular response to follicle-stimulating hormone stimulus (biological process, GO:0071372)
- FSHR: involved in, ISS

cellular response to forskolin (biological process, GO:1904322)
- CFTR: involved in, ISS

cellular response to fructose stimulus (biological process, GO:0071332)
- SLC2A5: involved in, ISS

cellular response to glucocorticoid stimulus (biological process, GO:0071385)
- ANXA1: involved in, ISS

cellular response to granulocyte macrophage colony-stimulating factor stimulus (biological process, GO:0097011)
- PDE2A: involved in, ISS

cellular response to growth factor stimulus (biological process, GO:0071363)
- CTNNB1: involved in, ISS
- IBSP: involved in, ISS

cellular response to heat (biological process, GO:0034605)
- IL1A: involved in, ISS

cellular response to hormone stimulus (biological process, GO:0032870)
- INPP5K: involved in, ISS

cellular response to hypoxia (biological process, GO:0071456)
- VEGFA: involved in, ISS
- PTGIS: involved in, ISS

cellular response to indole-3-methanol (biological process, GO:0071681)
- CTNNB1: involved in, ISS

cellular response to insulin stimulus (biological process, GO:0032869)
- BGLAP: involved in, ISS
- INPP5K: involved in, ISS

cellular response to interleukin-1 (biological process, GO:0071347)
- HYAL3: involved in, ISS
- PTGIS: involved in, ISS

cellular response to interleukin-6 (biological process, GO:0071354)
- PTGIS: involved in, ISS

cellular response to leptin stimulus (biological process, GO:0044320)
- LEP: involved in, ISS

cellular response to macrophage colony-stimulating factor stimulus (biological process, GO:0036006)
- PDE2A: involved in, ISS

cellular response to mechanical stimulus (biological process, GO:0071260)
- PDE2A: involved in, ISS

cellular response to oxidative stress (biological process, GO:0034599)
- PPARGC1A: involved in, ISS
- SOD2: involved in, ISS

cellular response to pH (biological process, GO:0071467)
- HYAL3: involved in, ISS

cellular response to platelet-derived growth factor stimulus (biological process, GO:0036120)
- HYAL3: involved in, ISS

cellular response to reactive oxygen species (biological process, GO:0034614)
- MT3: involved in, ISS

cellular response to starvation (biological process, GO:0009267)
- GAS2L1: involved in, ISS
- FNIP1: involved in, ISS
- ALB: involved in, ISS

cellular response to steroid hormone stimulus (biological process, GO:0071383)
- NKX3-1: involved in, ISS

cellular response to transforming growth factor beta stimulus (biological process, GO:0071560)
- TGFB1: involved in, ISS
- E0A923: involved in, ISS
- HYAL3: involved in, ISS

cellular response to triacyl bacterial lipopeptide (biological process, GO:0071727)
- TLR2: involved in, ISS

cellular response to tumor necrosis factor (biological process, GO:0071356)
- GSDME: involved in, ISS
- INPP5K: involved in, ISS

cellular response to type II interferon (biological process, GO:0071346)
- AIF1: involved in, ISS

cellular response to vascular endothelial growth factor stimulus (biological process, GO:0035924)
- RAMP2: involved in, ISS

cellular response to virus (biological process, GO:0098586)
- HSP90AA1: involved in, ISS
- GSDME: involved in, ISS

cellular response to xenobiotic stimulus (biological process, GO:0071466)
- PPM1F: involved in, ISS
- HTR1B: involved in, ISS

cellular response to zinc ion (biological process, GO:0071294)
- P02801: involved in, ISS
- P02800: involved in, ISS

chemokine-mediated signaling pathway (biological process, GO:0070098)
- CCL5: involved in, ISS

chemotaxis (biological process, GO:0006935)
- B1AB88: involved in, ISS

chloride transmembrane transport (biological process, GO:1902476)
- CFTR: involved in, ISS
- SLC4A1: involved in, ISS

chloride transport (biological process, GO:0006821)
- SLC4A1: involved in, ISS

cholesterol metabolic process (biological process, GO:0008203)
- CYP11A1: involved in, ISS

chondrocyte development (biological process, GO:0002063)
- BMPR1B (Serine/threonine-protein kinase receptor): involved in, ISS
- SULF1: involved in, ISS

chondrocyte differentiation (biological process, GO:0002062)
- TGFB1: involved in, ISS
- E0A923: involved in, ISS
- SLC26A2: involved in, ISS
- Scx: involved in, ISS

chondrocyte proliferation (biological process, GO:0035988)
- SLC26A2: involved in, ISS

chromatin remodeling (biological process, GO:0006338)
- MYC: involved in, ISS

chromosome organization (biological process, GO:0051276)
- MYC: involved in, ISS

cilium assembly (biological process, GO:0060271)
- GSN (Gelsolin): involved in, ISS
- TEKT3: involved in, ISS (results in morphogenesis of sperm flagellum)
- AHI1: involved in, ISS

circadian behavior (biological process, GO:0048512)
- TP53: involved in, ISS

circadian regulation of gene expression (biological process, GO:0032922)
- BMAL1: involved in, ISS

circadian rhythm (biological process, GO:0007623)
- AANAT: involved in, ISS

clathrin coat disassembly (biological process, GO:0072318)
- HSPA8: involved in, IDA PMID:8524399

cochlea morphogenesis (biological process, GO:0090103)
- HPN: involved in, ISS

cognition (biological process, GO:0050890)
- BGLAP: involved in, ISS

collagen catabolic process (biological process, GO:0030574)
- MMP13: involved in, ISS

collagen fibril organization (biological process, GO:0030199)
- TGFB2: involved in, ISS
- Scx: involved in, ISS

collecting duct development (biological process, GO:0072044)
- TFAP2B: involved in, ISS

complement activation (biological process, GO:0006956)
- C9: involved in, ISS

complement activation, GZMK pathway (biological process, GO:0160257)
- C9: involved in, ISS

connective tissue replacement involved in inflammatory response wound healing (biological process, GO:0002248)
- F2R: involved in, ISS

creatinine metabolic process (biological process, GO:0046449)
- MME: involved in, ISS

cyclooxygenase pathway (biological process, GO:0019371)
- PTGS2: involved in, ISS

cytoplasmic microtubule organization (biological process, GO:0031122)
- CRIPT: involved in, ISS

cytoskeleton organization (biological process, GO:0007010)
- B1AB88: involved in, ISS

defense response to Gram-negative bacterium (biological process, GO:0050829)
- CHGA: involved in, ISS
- HMGB2: involved in, ISS

defense response to Gram-positive bacterium (biological process, GO:0050830)
- CHGA: involved in, ISS
- HMGB2: involved in, ISS
- IL18: involved in, ISS

defense response to bacterium (biological process, GO:0042742)
- DEFA1: involved in, IDA PMID:17620056; involved in, IDA PMID:19211153
- Q9BDH6 (Nitric oxide synthase): involved in, ISS

defense response to virus (biological process, GO:0051607)
- Oas1: involved in, ISS
- IFNB1: involved in, ISS

deltoid tuberosity development (biological process, GO:0035993)
- Scx: involved in, ISS

detection of hypoxia (biological process, GO:0070483)
- TGFB3: involved in, ISS

detection of lipopolysaccharide (biological process, GO:0032497)
- TLR4: involved in, ISS

detection of mechanical stimulus involved in sensory perception of sound (biological process, GO:0050910)
- HPN: involved in, ISS

dichotomous subdivision of terminal units involved in lung branching (biological process, GO:0060448)
- F7BJD8: involved in, ISS
